Organism: Homo sapiens
Source: Human Phenotype Ontology gene annotations

Genes with this phenotype in their diseases (40):
- JUP (junction plakoglobin): Lethal acantholytic erosive disorder (ORPHA:158687, frequent); Naxos disease (OMIM:601214, 5/5)
- EXPH5 (exophilin 5): epidermolysis bullosa simplex 4, localized or generalized intermediate, autosomal recessive (OMIM:615028, 3/3)
- COL17A1 (collagen type XVII alpha 1 chain): Late-onset junctional epidermolysis bullosa (ORPHA:79406, frequent); Localized junctional epidermolysis bullosa (ORPHA:251393, very frequent)
- CHST14 (carbohydrate sulfotransferase 14): Ehlers-Danlos syndrome, musculocontractural type 1 (OMIM:601776); Musculocontractural Ehlers-Danlos syndrome (ORPHA:2953, frequent)
- LAMC2 (laminin subunit gamma 2): Severe generalized junctional epidermolysis bullosa (ORPHA:79404, very frequent)
- COL3A1 (collagen type III alpha 1 chain): autosomal dominant Ehlers-Danlos syndrome, vascular type (OMIM:130050)
- COL7A1 (collagen type VII alpha 1 chain): dystrophic epidermolysis bullosa pruriginosa (OMIM:604129); Autosomal recessive generalized dystrophic epidermolysis bullosa, severe form (ORPHA:79408, very frequent); Recessive dystrophic epidermolysis bullosa inversa (ORPHA:79409, very frequent); 9 more
- COL1A1 (collagen type I alpha 1 chain): Classical Ehlers-Danlos syndrome (ORPHA:287, very frequent); Arthrochalasia Ehlers-Danlos syndrome (ORPHA:1899, frequent)
- FERMT1 (FERM domain containing kindlin 1): Kindler syndrome (OMIM:173650)
- TUFT1 (tuftelin 1): woolly hair-skin fragility syndrome (OMIM:620415, 8/9)
- LAMA3 (laminin subunit alpha 3): Severe generalized junctional epidermolysis bullosa (ORPHA:79404, very frequent); Laryngo-onycho-cutaneous syndrome (ORPHA:2407, frequent)
- MMP1 (matrix metallopeptidase 1): Autosomal recessive generalized dystrophic epidermolysis bullosa, severe form (ORPHA:79408, very frequent)
- LAMB3 (laminin subunit beta 3): Severe generalized junctional epidermolysis bullosa (ORPHA:79404, very frequent)
- ITGA3 (integrin subunit alpha 3): epidermolysis bullosa, junctional 7, with interstitial lung disease and nephrotic syndrome (OMIM:614748)
- DSP (desmoplakin): Lethal acantholytic erosive disorder (ORPHA:158687, frequent); arrhythmogenic cardiomyopathy with wooly hair and keratoderma (OMIM:605676, 2/2)
- ADAMTSL2 (ADAMTS like 2): Dermatosparaxis Ehlers-Danlos syndrome (ORPHA:1901, very frequent)
- PKP1 (plakophilin 1): epidermolysis bullosa simplex due to plakophilin deficiency (OMIM:604536, 1/1); Ectodermal dysplasia-skin fragility syndrome (ORPHA:158668, very frequent)
- COL5A1 (collagen type V alpha 1 chain): Ehlers-Danlos syndrome, classic type, 1 (OMIM:130000); Classical Ehlers-Danlos syndrome (ORPHA:287, very frequent)
- PRKACA (protein kinase cAMP-activated catalytic subunit alpha): pigmented nodular adrenocortical disease, primary, 4 (OMIM:615830)
- COL5A2 (collagen type V alpha 2 chain): Ehlers-Danlos syndrome, classic type, 2 (OMIM:130010); Classical Ehlers-Danlos syndrome (ORPHA:287, very frequent)
- UROD (uroporphyrinogen decarboxylase): Hepatoerythropoietic porphyria (ORPHA:95159, very frequent); familial porphyria cutanea tarda (OMIM:176100)
- ITGB4 (integrin subunit beta 4): junctional epidermolysis bullosa with pyloric atresia (OMIM:226730); Epidermolysis bullosa simplex with pyloric atresia (ORPHA:158684, frequent); Localized junctional epidermolysis bullosa (ORPHA:251393, very frequent)
- CAST (calpastatin): peeling skin-leukonuchia-acral punctate keratoses-cheilitis-knuckle pads syndrome (OMIM:616295, 2/4)
- ITGA6 (integrin subunit alpha 6): junctional epidermolysis bullosa with pyloric atresia (OMIM:226730)
- KRT5 (keratin 5): Autosomal dominant generalized epidermolysis bullosa simplex, severe form (ORPHA:79396, very frequent)
- PLOD1 (procollagen-lysine,2-oxoglutarate 5-dioxygenase 1): Kyphoscoliotic Ehlers-Danlos syndrome due to lysyl hydroxylase 1 deficiency (ORPHA:1900, very frequent)
- GATA1 (GATA binding protein 1): Congenital erythropoietic porphyria (ORPHA:79277, very frequent)
- DSE (dermatan sulfate epimerase): Musculocontractural Ehlers-Danlos syndrome (ORPHA:2953, frequent)
- PORCN (porcupine O-acyltransferase): Focal dermal hypoplasia (ORPHA:2092, frequent)
- C1S (complement C1s): Ehlers-Danlos syndrome, periodontal type 2 (OMIM:617174, 44/52); Periodontal Ehlers-Danlos syndrome (ORPHA:75392, frequent)
- ADAMTS2 (ADAM metallopeptidase with thrombospondin type 1 motif 2): Dermatosparaxis Ehlers-Danlos syndrome (ORPHA:1901, very frequent); Ehlers-Danlos syndrome, dermatosparaxis type (OMIM:225410, 5/5)
- KRT14 (keratin 14): Autosomal dominant generalized epidermolysis bullosa simplex, severe form (ORPHA:79396, very frequent)
- UROS (uroporphyrinogen III synthase): Congenital erythropoietic porphyria (ORPHA:79277, very frequent)
- B3GALT6 (beta-1,3-galactosyltransferase 6): spondyloepimetaphyseal dysplasia with joint laxity, type 1, with or without fractures (OMIM:271640)
- COL1A2 (collagen type I alpha 2 chain): Ehlers-Danlos syndrome, arthrochalasia type, 2 (OMIM:617821); Arthrochalasia Ehlers-Danlos syndrome (ORPHA:1899, frequent)
- PLEC (plectin): junctional epidermolysis bullosa with pyloric atresia (OMIM:226730); Epidermolysis bullosa simplex with pyloric atresia (ORPHA:158684, frequent); epidermolysis bullosa simplex 5C, with pyloric atresia (OMIM:612138); 1 more
- PDGFRB (platelet derived growth factor receptor beta): skeletal overgrowth-craniofacial dysmorphism-hyperelastic skin-white matter lesions syndrome (OMIM:616592, 2/2)
- PPOX (protoporphyrinogen oxidase): variegate porphyria, childhood-onset (OMIM:620483, 2/2)
- CPOX (coproporphyrinogen oxidase): Hereditary coproporphyria (ORPHA:79273, occasional)
- C1R (complement C1r): Ehlers-Danlos syndrome, periodontal type 1 (OMIM:130080, 24/32); Periodontal Ehlers-Danlos syndrome (ORPHA:75392, frequent)

Genes in whose patients this phenotype was looked for and not seen (1):
- KRT1 (keratin 1): ichthyosis hystrix of Curth-Macklin (OMIM:146590, 0/5)

Phenotype: Fragile skin
Skin that splits easily with minimal injury.
Identifier: HP:0001030
Synonyms: Skin fragility
Parent terms: is a Generalized abnormality of skin
Child terms with annotated genes: Skin fragility with non-scarring blistering (4)
